Relations of Homo sapiens CCDC83 in curated interaction databases, through Pathway Commons

CCDC83 interacts with ASPM (IntAct/BioGRID) [PMID 28514442]; CCDC50 (BioGRID) [PMID 33961781]; CHMP2A (IntAct/BioGRID) [PMID 28514442]; FAM161B (IntAct/BioGRID) [PMID 32296183]; KLC1 (IntAct/BioGRID) [PMID 28514442]; MCC (IntAct/BioGRID) [PMID 28514442, 33961781]; PPID (IntAct/BioGRID) [PMID 28514442, 33961781]; RBM12 (IntAct/BioGRID) [PMID 28514442, 33961781]; TTC33 (IntAct/BioGRID) [PMID 28514442].